longitudinal male muscle(WBbt:0006909)
Caenorhabditis elegans, WormEnrichr library Anatomic Associations WormBase 2018

Set type: genes associated with an anatomical structure

Genes (11):
ceh-13, egl-5, etr-1, gsa-1, lev-11, lin-39, plx-1, smp-1, tni-3, unc-27, unc-45
